ZNF513 (zinc finger protein 513)
Homo sapiens, ChEA3 tissue library, circulatory

Content: genes co-expressed with the factor in samples of this tissue

Co-expressed genes (300):
ZBTB45, FAAP100, VPS9D1, ZDHHC8, ZDHHC1, PGLS, ZNF524, LRRC75B, SGSH, TRPV4, UBTD1, NPDC1, TMEM240, NAGLU, DNAJC4, CHMP6, SPPL2B, MYPOP, P3H3, PLD3, MXD4, SPHK2, SAXO4, CHST14, VILL,
INPPL1, SH3GL1, SGSM3, USP21, TMEM259, NLGN2, MAN2B1, RFNG, EVI5L, WBP1, SPATC1L, MINK1, SHISA4, ZNF358, TEPSIN, DUSP8P5, MVB12A, GNB3, CEL, MAPK7, BORCS6, BCKDK, FBXW9, NCKAP5L, THAP8,
TMEM94, BTBD2, POLL, CCDC61, MAPK3, SLC33A2, RXRB, LZTS2, EFNA4, ZNF768, SH2B1, CACNB3, NUCB1, NHLRC4, CC2D1A, GIPC1, GORASP1, TMEM129, PRKCSH, FBXL9P, TBKBP1, HDAC7, GRN, ZBTB12, PIGZ,
BAHD1, TSC22D4, TMEM150A, SHARPIN, DLG4, WDR24, FAM234A, SCNN1D, PLXNB3, TMEM115, FAM167B, CTA-963H5.5, SPATA20, NISCH, SEMA4G, TNFSF12, ZNF775, MPND, MEN1, B3GNT8, BBC3, SSR4P1, CERS1, CTB-50L17.10, CAMTA2,
TMEM256-PLSCR3, HDAC10, PGAP6, MST1, LRFN3, CUEDC2, FAM171A2, WFS1, SLC25A6, HSD17B8, KLHDC9, EVA1B, CHADL, GGA3, DXO, TRMT2A, MED25, PTOV1, PSKH1, PPOX, FBXL19, NECTIN2, SLC39A13, C11orf68, CACFD1,
GAA, CTXN1, SUFU, OPRL1, DNAJC30, ENGASE, GDPD3, TMEM184B, MCRIP1, ZNF444, MARK4, FAM53A, WIZ, CLEC4GP1, SAMD14, MED15, PLEKHG5, MMP25, ATAT1, ZNF428, DYRK1B, NAT14, MBOAT7, CDH24, IFFO1,
ANO8, MYL6B, MOGS, TRIP6, SLC16A11, PIP5K1C, ZBTB22, XKR8, RAB5C, IFT27, CLDN15, FHIP2B, NACAD, ZMIZ2, SLC16A13, ACBD4, ATF6B, PCSK4, CPT1C, ZNF219, RP11-274B21.3, CCDC188, ANAPC2, GPR162, RP13-104F24.3,
TRIM46, CDC42EP5, GPAA1P1, XRCC1, TCF15, MAP2K7, CARM1, ATP6AP1, USP20, ADAMTS7, ABHD17A, ZNF580, TOLLIP, KXD1, JMJD7, TRIM62, TSNAXIP1, AK1, HSPB1, C16orf86, ZNF575, GGN, FBXO10, FOXO6, SLC38A10,
ARL2, B4GALT7, DAPK3, TACSTD2, CBARP, DBN1, KAT2A, HCFC1R1, ZNF692, IDUA, MAPK12, RAI1, CCDC85B, TGFB1, MAP3K10, AC018755.16, PCGF2, COPE, CTC-281F24.5, PPP1R37, TMCC2, TMUB2, CCDC71, CPSF1, PPP1R9B,
NPEPL1, AC112497.1, MOSPD3, GLMP, PLEKHG4, MFAP2, GPR108, GRAMD1A, RHBDF1, NYAP1, OSBPL7, ASMTL, INCA1, RAB11FIP3, RNF208, SCRN2, NDOR1, ABCG4, BAX, RGS11, SIGIRR, NME4, MAP1S, DDAH2, PPP1R35,
RHBDD3, ZNHIT2, NME3, INF2, ZBTB7B, NHLRC1, HSD17B1, APBB1, YIPF3, CHPF2, HSD17B1P1, ADAMTS13, LEMD2, SHKBP1, FAM3D, B3GALT6, ABCD1, AP2A2, CFAP184, STARD3, HOXB8, RP11-100G15.7, CFAP119, TOR4A, TBC1D22A,
IGSF23, ENTREP3, MED16, ZNF710, FASTK, KIAA2013, ZNF653, FAM89B, ZNF76, AC129492.1, SPATA25, SPACDR, SIRT3, ZSWIM8, ALOX12, TAB1, PRR14, OXLD1, ACAP3, PDLIM7, CDIPT, TCIRG1, ATXN7L3, CDK5RAP3, G6PC3
